Disease: hereditary spastic paraplegia 90A
Species: Xenopus laevis
Database: Alliance of Genome Resources disease annotations
Description: A hereditary spastic paraplegia characterized by motor impairment and progressive lower limb spasticity that has material basis in heterozygous mutation in the SPTSSA gene on chromosome 14q13.1.
Identifier: DOID:0070459
Synonyms: autosomal dominant spastic paraplegia 90A; SPG90A
Parent terms: is a autosomal dominant disease; is a hereditary spastic paraplegia
Evidence codes: IEA electronic annotation

Associated genes (2):
- sptssa.L (serine palmitoyltransferase small subunit A L homeolog): implicated via orthology, IEA based on SPTSSA (Hsa)
- sptssa.S (serine palmitoyltransferase small subunit A S homeolog): implicated via orthology, IEA based on SPTSSA (Hsa)
